Organism: Homo sapiens
Source: miEAA, NPInter mature

microRNAs (5):
- hsa-miR-4644
- hsa-miR-185-3p
- hsa-miR-331-3p
- hsa-miR-125a-3p
- hsa-miR-4306

microRNA set: NONHSAG033903
